GO term: futile creatine cycle
Species: Bos taurus
Database: Gene Ontology annotations
Description: The phosphorylation and dephosphorylation of creatine in a futile cycle, which dissipates the high energy charge of phosphocreatine as heat without performing any mechanical or chemical work. The futile creatine cycle takes place in thermogenic fat cells and is part of adaptive thermogenesis.
Identifier: GO:0140651
Parent terms: is a metabolic process; part of adaptive thermogenesis
Aspect: biological process
Evidence codes: IEA electronic annotation

Genes annotated directly (1):
- CKB (creatine kinase B): involved in, IEA
